Organism: Homo sapiens
Source: Enrichr library GO Biological Process 2026
Set type: genes annotated to a Gene Ontology biological process
Resource: http://www.geneontology.org/

Genes (39):
TWF2, NRDC, ROBO2, ROBO1, CHODL, CDKL5, SLITRK1, NTN1, BCL11A, TIAM2, MAP3K13, L1CAM, ZFYVE27, SLIT2, SEMA4D, SHTN1, ISLR2, METRN, PLXNB1, AMIGO1, TIAM1, PLXNB3, PLXNC1, VIM, GOLGA4,
JUP, LIMK1, RUFY3, MACF1, POU4F2, NTRK2, MAPT, MAP6, PLXND1, SKIL, CDH2, PLXNB2, BDNF, SEMA7A

Set: Positive Regulation of Axonogenesis (GO:0050772)
